Organism: Homo sapiens
Source: Harmonizome dataset CCLE Cell Line Gene Mutation Profiles
Set type: cell line
Association: gene-cell line associations by mutation of gene in cell line
Measurement: gene mutation by hybrid capture sequencing

Genes (76):
SEMA3B CDK11B MLLT3 HNF1A TP63 BCR SIRAL2 SSX1 ADAMTS2 CDH3 MAP3K13 TET1 TTN RAC1 FMN2 PAX3 MMP9 PDK4 DST AKAP9 RECQL4 CLTCL1 TRAF2 DDR2 RPS6KB1
WNT1 AKAP12 ADAMTS18 VEGFC RARA MOK ASPH CACNB2 GPR141 TNRC6B KPNA5 MET TRPS1 KMT2C ADGRG4 ETV1 EPHA6 HIF1A NF1 MAML3 PTPRT LSP1 LETM2 PRKDC TEC
ADAMTS20 MAP3K14 NR1H2 GRIA3 LAMA1 NCAM1 MARK1 ADAM28 NUP210 MAP3K1 RB1 RPS6KL1 CEP43 ITPR2 TCF12 PRKD3 CARD10 TRIM33 NPM1 DPYD KLK7 RPS6KA3 NEK3 PGR GUCY2C
MSH3

Gene set: CAKI1
